# positive regulation of osteoclast proliferation

Organism: Homo sapiens
Source: Gene Ontology annotations
Aspect: biological process
Evidence codes: IEA electronic annotation; ISS sequence or structural similarity

Any process that increases the rate, frequency, or extent of the multiplication or reproduction of osteoclasts, resulting in the expansion of an osteoclast cell population.

Genes annotated directly (3):
- NMB (neuromedin B): involved in, ISS; IEA
- NMBR (neuromedin B receptor): involved in, ISS; IEA
- OCSTAMP (osteoclast stimulatory transmembrane protein): involved in, ISS; IEA

Identifier: GO:0090290
Parent terms: is a positive regulation of leukocyte proliferation; is a regulation of osteoclast proliferation
Regulates: positively regulates osteoclast proliferation
